Organism: Rattus norvegicus
Source: Rat Genome Database disease ontology annotations
Evidence codes: ISO sequence orthology

Genes annotated directly (1):
- Atp1a3 (ATPase Na+/K+ transporting subunit alpha 3): ISO from OMIM; ISO from ClinVar PMID:15260953

Disease: Alternating Hemiplegia of Childhood 2
Alternating hemiplegia of childhood is a rare syndrome characterized by infantile onset of episodic hemi- or quadriplegia. Most cases are accompanied by dystonic posturing, choreoathetoid movements, abnormal ocular movements, developmental delay, and progressive cognitive impairment. Alternating hemiplegia of childhood-2 (AHC2) is caused by heterozygous mutation in the ATP1A3 gene on chromosome 19q13. (OMIM)
Identifier: DOID:9001300
Synonyms: AHC2
Parent terms: is a alternating hemiplegia of childhood
